Organism: Homo sapiens
Source: DisGeNET, all sources
Class: Disease or Syndrome

Score 0.3 or more (34):
ADORA1 ALOX5 ATF3 C3 SERPINH1 EDN1 FOS GABRA6 CXCL2 HSPD1 ICAM1 IGF1 IL1B IL6 IL6ST CXCR2 IL11 JUNB MMP9 NGF PLAT PLAU PLD1 S100A5 CCL2
CCL7 SOD2 STAT3 TNFAIP6 XDH FGF21 IL22 SMOX SPHK2

Score 0.1 to 0.3 (1):
IL6R

Disease: Middle Cerebral Artery Embolus
UMLS: C0751845
